# Dehydrogenase, multihelical

Organism: Homo sapiens
Source: Harmonizome dataset InterPro Predicted Protein Domain Annotations
Set type: protein domain
Association: protein-protein domain associations by sequence similarity to domain signatures
Measurement: association by computational motif search

Genes (10):
- CRYL1 (crystallin lambda 1)
- EHHADH (enoyl-CoA hydratase and 3-hydroxyacyl CoA dehydrogenase)
- GLYR1 (glyoxylate reductase 1 homolog)
- GPD1 (glycerol-3-phosphate dehydrogenase 1)
- GPD1L (glycerol-3-phosphate dehydrogenase 1 like)
- HADH (hydroxyacyl-CoA dehydrogenase)
- HADHA (hydroxyacyl-CoA dehydrogenase trifunctional multienzyme complex subunit alpha)
- HIBADH (3-hydroxyisobutyrate dehydrogenase)
- LTAP1 (lipid transport auxiliary protein 1)
- PGD (phosphogluconate dehydrogenase)

Link: https://www.ebi.ac.uk/interpro/entry/IPR013328
